Drugs and their targets in the Therapeutic Target Database (DSigDB)
Organism: Homo sapiens

CHEMBL222111: inhibitor of CCR8
UNII-MWI54OUA12: drug s of CCR9
SAR3419: drug s of CD19
cyclo(1,10)EIYDPGDDIK: inhibitor of CD2
CHEMBL506798: inhibitor of CD2
CHEMBL412929: inhibitor of CD2
cyclo(1,12)PenIYDTKGKNVLC-OH: inhibitor of CD2
CHEMBL525597: inhibitor of CD2
Mafodotin (USAN): drug s of CD70
CHEMBL493798: inhibitor of CDC25A
CHEMBL521836: inhibitor of CDC25A
CHEMBL496308: inhibitor of CDC25A
CHEMBL44166: inhibitor of CDC25A
1-Dodecyl-1H-indole-2,3-dione: inhibitor of CDC25A, CES1
ANTHRAQUINONE: inhibitor of CDC25B
CHEMBL508233: inhibitor of CDC25B
6,7-dibromoquinoline-5,8-dione: inhibitor of CDC25B
Methylmercury(1+): inhibitor of CDC25B, CA2
CHEMBL204939: inhibitor of CDC25B, CDC25A
CHEMBL207833: inhibitor of CDC25B, CDC25A
NSC 95397: inhibitor of CDC25B, CDC25A
CHEMBL205381: inhibitor of CDC25B, CDC25A, PTPN1
CHEMBL204456: inhibitor of CDC25B, CDC25A, PTPN1
NSC 663284: inhibitor of CDC25C
UNII-YLE5P531SS: inhibitor of CDC25C
Exherin: drug s of CDH2
zinc ion: inhibitor of CDIPT
3-Acyl-2,6-diaminopyridine deriv. 3c: inhibitor of CDK1
CGP 60474: inhibitor of CDK1
terameprocol: multitarget of CDK1, BIRC5; inhibitor of CDK1, BIRC5; drug s of CDK1, BIRC5
AGN-PC-07989E: inhibitor of CDK1, CCNB1
CHEMBL7364: inhibitor of CDK1, CCNB1
AGN-PC-07989B: inhibitor of CDK1, CCNB1
CHEMBL233874: inhibitor of CDK1, KDR
CHEMBL411829: inhibitor of CDK1, KDR
microxine: inhibitor of CDK1, PTGS2
4-[(6-chloropyrazin-2-yl)amino]benzenesulfonamide: inhibitor of CDK2
N-(3-chlorophenyl)-6-(cyclohexylmethoxy)-7H-purin-2-amine: inhibitor of CDK2
NU-6086: inhibitor of CDK2
2-AMINO-6-CHLOROPYRAZINE: inhibitor of CDK2
